telomeric D-loop binding
Sus scrofa, Gene Ontology annotations

Binding to a telomeric D-loop. A telomeric D-loop is a three-stranded DNA displacement loop that forms at the site where the telomeric 3' single-stranded DNA overhang (formed of the repeat sequence TTAGGG in mammals) is tucked back inside the double-stranded component of telomeric DNA molecule, thus forming a t-loop or telomeric-loop and protecting the chromosome terminus.

Identifier: GO:0061821
Synonyms: telomeric Displacement-loop binding
Parent terms: is a D-loop DNA binding
Aspect: molecular function
Evidence codes: IEA electronic annotation

Genes annotated directly: enables, IEA (4):
BLM POT1 RECQL4 WRN
